GO term: embryonic pectoral fin morphogenesis
Species: Danio rerio
Database: Gene Ontology annotations
Description: The process, occurring in the embryo, by which the anatomical structures of the pectoral fin are generated and organized. Pectoral fins are bilaterally paired fins mounted laterally and located behind the gill covers of fish. These fins are used for lateral mobility and propulsion.
Identifier: GO:0035118
Parent terms: is a embryonic appendage morphogenesis; is a pectoral fin morphogenesis
Aspect: biological process
Evidence codes: IEA electronic annotation; IGI genetic interaction; IMP mutant phenotype

Genes annotated directly (19):
- apc (APC regulator of WNT signaling pathway): acts upstream of or within, IMP PMID:15358764
- cdh2 (cadherin 2, type 1, N-cadherin (neuronal)): acts upstream of or within, IMP PMID:14648850
- crbn (cereblon): acts upstream of or within, IMP PMID:20223979
- cul4a (cullin 4A): acts upstream of or within, IMP PMID:20223979
- ext2 (exostosin glycosyltransferase 2): acts upstream of or within, IMP PMID:16221725
- extl3 (exostosin like glycosyltransferase 3): acts upstream of or within, IMP PMID:16221725
- fibinb (fin bud initiation factor b): acts upstream of or within, IMP PMID:17196583
- hand2 (heart and neural crest derivatives expressed 2): acts upstream of or within, IMP PMID:10821756
- hoxc8a (homeobox C8a): acts upstream of or within, IGI with rdh1 PMID:15358764; IGI with apc PMID:15358764
- irx1a (iroquois homeobox 1a): acts upstream of or within, IMP PMID:15497138
- med12 (mediator complex subunit 12): acts upstream of or within, IMP PMID:16712834; IGI with ZFIN:ZDB-MRPHLNO-080819-1, ZFIN:ZDB-MRPHLNO-111201-1, ZFIN:ZDB-MRPHLNO-111201-3 PMID:25255084; IMP PMID:25255084
- nipbla (NIPBL cohesin loading factor a): acts upstream of or within, IGI with ZFIN:ZDB-MRPHLNO-080819-1, ZFIN:ZDB-MRPHLNO-111201-1, ZFIN:ZDB-MRPHLNO-111201-3 PMID:25255084; IGI with ZFIN:ZDB-MRPHLNO-111201-1, ZFIN:ZDB-MRPHLNO-111201-3 PMID:25255084 | involved in, IEA
- nipblb (NIPBL cohesin loading factor b): acts upstream of or within, IGI with ZFIN:ZDB-MRPHLNO-080819-1, ZFIN:ZDB-MRPHLNO-111201-1, ZFIN:ZDB-MRPHLNO-111201-3 PMID:25255084; IGI with ZFIN:ZDB-MRPHLNO-111201-1, ZFIN:ZDB-MRPHLNO-111201-3 PMID:25255084 | involved in, IEA
- pi4kaa (phosphatidylinositol 4-kinase, catalytic, alpha a): acts upstream of or within, IMP PMID:19887586
- sall1a (spalt-like transcription factor 1a): acts upstream of or within, IMP PMID:16501170
- sox9a (SRY-box transcription factor 9a): acts upstream of or within, IMP PMID:12397114; IMP PMID:15689370
- sp8b (sp8 transcription factor b): acts upstream of or within, IMP PMID:15358670 | involved in, IEA
- sp9 (sp9 transcription factor): acts upstream of or within, IMP PMID:15358670 | involved in, IEA
- tbx5a (T-box transcription factor 5a): acts upstream of or within, IMP PMID:12399308; IMP PMID:12810598

Genes annotated directly: involved in, IEA (4):
sp1, sp3a, sp3b, sp4
